Organism: Homo sapiens
Source: miEAA, GO Annotations indirect mature

microRNAs (1):
- hsa-miR-766-3p

microRNA set: histone acetyltransferase regulator activity (GO:0035034)
